Cortex Bone Disorders
Homo sapiens, Harmonizome dataset DisGeNET Gene-Disease Associations

Link: https://www.disgenet.org/browser/0/1/0/C0595905
Set type: disease
Association: gene-disease associations curated from genetic association studies
Measurement: genetic association by data aggregation from genome-wide association and other genetic association studies

Genes (11):
DRD1, DRD2, IL1B, POMC, PINK1, TNF, ALDH1A1, LGR5, CTNNB1, POU5F1, TLR4
